Structure: embryonic myoblast
Species: Drosophila melanogaster
Database: Alliance of Genome Resources curated wild-type expression
Description: Muscle progenitor cell of the embryo. Prior to myoblast fusion, two types can be distinguished: fusion competent and muscle founder cells.
Identifier: FBbt:00000463
Parent terms: is a developing embryonic structure; is a myoblast; part of presumptive embryonic/larval muscle system
Child terms with annotated genes: muscle founder cell (35); fusion competent cell (20)

Genes expressed here (13):
- blow (blown fuse): (embryonic stage 11, RNA in situ) PMID:9087441; (embryonic stage 11, immunohistochemistry) PMID:9087441; 6 more
- CG16974 (uncharacterized protein): (embryonic stage, RNA in situ) PMID:28846707
- eve (even skipped): (embryonic stage 13, immunohistochemistry) PMID:11493541; (embryonic stage 11, immunohistochemistry) PMID:12482712; 4 more
- kn (knot): (embryonic stage 13, RNA in situ) PMID:10068642; (embryonic stage 11, immunohistochemistry) PMID:10068642; 2 more
- Kr (Kruppel): (embryonic stage 12, immunohistochemistry) PMID:10349622; (embryonic stage 13, immunohistochemistry) PMID:10349622
- l(1)sc (lethal of scute): (embryonic stage 11, immunohistochemistry) PMID:7557389; (embryonic stage 12, immunohistochemistry) PMID:7557389
- Mef2 (Myocyte enhancer factor 2): (embryonic stage 14, immunohistochemistry) PMID:11709190; (embryonic stage 11, in situ reporter) PMID:9450935; 4 more
- Ndg (Nidogen): (embryonic stage 11, RNA in situ) PMID:30567930; (embryonic stage 12, immunohistochemistry) PMID:30567930; 2 more
- Nlg1 (Neuroligin 1): (embryonic stage 13, RNA in situ) PMID:20547130; (embryonic stage 12, RNA in situ) PMID:20547130; 1 more
- slou (slouch): (embryonic stage 11, immunohistochemistry) PMID:8049469; (embryonic stage 11, immunohistochemistry) PMID:7557389; 7 more
- twi (twist): (embryonic stage 11, immunohistochemistry) PMID:7557389; (embryonic stage 12, immunohistochemistry) PMID:7557389
- vn (vein): (embryonic stage 12, immunohistochemistry) PMID:10349622; (embryonic stage 13, immunohistochemistry) PMID:10349622; 2 more
- Vrp1 (Verprolin 1): (embryonic stage 14, RNA in situ) PMID:17419994; (embryonic stage 15, RNA in situ) PMID:17419994; 2 more

Further genes annotated to more specific terms (38):
sing, Swip-1, lmd, rols, croc, slp1, rst, caup, Hand, sls, dock, E(spl)m2-BFM, numb, rho, nau, Poxm, jumu, kirre, phyl, Con, mib2, ara, WASp, sns, Fas3,
hbs, Delta, Nep4, rost, jeb, CHES-1-like, Mhcl, lbl, FoxL1, CG5080, vg, Pak3, E(spl)m6-BFM
